# putrescine biosynthetic process

Organism: Homo sapiens
Source: miEAA, miRPathDB GO Biological process mature

microRNAs (1):
hsa-miR-324-3p
